Transcription factor: SKOR2 (SKI family transcriptional corepressor 2)
Species: Homo sapiens
Database: ChEA3 tissue library, cervix
Content: genes co-expressed with the factor in samples of this tissue

Co-expressed genes (300):
VIM, MRPL42P6, LTBP2, HMGN1P13, ADAM12, LOXL1, B3GALNT2P1, GTF2A1L, BACE1, CADPS2, C1QTNF7, PNMA8B, FIBIN, COL21A1, PPFIA2, MYLK, CSRNP3, CCDC80, GSN, ALDH1A2, PRR16, RCAN2, SNCAIP, EVX2, EVA1B,
NR2F2, RP11-561C5.7, ITGA11, ADCY8, GRIA3, KCNA6, MOXD1, HSPB2, SGCD, RPS6KA2, EPS8, HOXA13, SLC5A9, MFAP5, DACT1, TMEM132D, AC009237.2, SULF1, MAP1B, SCN2A, CYS1, TRPA1, MGP, HAND2, CTD-2027I19.2,
ADGRL4, CTTNBP2, ANK2, DIP2C, ESR1, NDN, LRRC17, PTP4A2P2, FAP, TRO, OR7E102P, CLIP2, AP000349.1, AP000349.2, IL33, TSHZ1, ANKRD35, DCAF12L2, ZNF454, LRRTM3, HYDIN2, DACH1, TEK, NR2F1, RSPO2,
PRSS35, PALLD, DCHS1, MEGF10, EIF2AP4, KIAA1755, TUBA1A, FNDC1, OR11K1P, HPSE2, JAZF1, C1QTNF5, ETV1, MFAP4, RXFP1, JCAD, ITGBL1, CSDC2, CALD1, RSPO1, PWWP2AP1, BOC, GREM1, TMEFF1, HMCN1,
PDZRN3, DPP4, CNTN6, BRINP2, TACR3, CLIC4, CHRM2, CASP12, LRIG1, CTHRC1, GNG11, CTD-3018O17.5, XG, FAT3, SPOCK1, CDH13, PRLR, ACSS3, GNA14, LRFN5, RP11-578F21.10, TMEM200C, BMERB1, TENM4, DPYSL3,
NREP, PTGFR, P3H3, TMEM215, METTL24, NYNRIN, DIXDC1, EMILIN1, PGM5, SPON2, PLXDC2, TRHDE, THY1, PLEKHH2, MMP16, PTN, KDR, FRZB, KCNT2, MTCL3, POSTN, TMEM252, ITM2C, APBB1, DNAI3,
PDGFD, COL8A2, HHIPL1, TMEM204, C12orf75, RASGRF2, DOK5, ABCA9, SGIP1, PCDH10, CATSPERT, PCDHGA3, COL6A1, KRT36, IRAG1, SHISA3, TMEM35A, PCDHGA12, AKAP19, RP11-370B6.1, PTGER2, EDA2R, GEM, CYP7B1, GSC,
TAC1, LHFPL3, GPNMB, PRKG2, MYO1D, HTRA1, ALDH1A1, ASTN1, ARMCX3, IL17RD, AMOT, LRCH2, PBXIP1, PTPN21, SFRP1, PKIG, CTSK, ZNF532, CYP2U1, C6, PTPRD, ZNF853, PDGFC, STMN2, ST8SIA2,
GOLGA6L6, GPRASP2, NFIX, SPATA18, TAGLN, BGN, MAGEL2, PCDHB5, ISLR, THBS2, PLA2R1, RBM24, CDO1, CTB-55P19.1, SFRP4, MITF, RPSAP70, GPRASP1, CLIP3, PCDHB7, CCDC85A, TRIB2, FBLN5, HOXD13, PAMR1,
CFH, NRP2, COL6A3, CORO2B, PLPP4, TNFSF12, TCF4, GDF10, HEPH, LBH, RUNX1T1, ADGRL3, ZNF37CP, DDAH2, IGDCC4, SCUBE2, PCDHGA4, TSHZ3, NEFM, LUM, AXIN2, LRRN4CL, C14orf132, HS3ST5, CDH11,
SRPX2, LRRC32, BFSP1, TIMP2, RNF144A, COL14A1, ADAMTS7, SPOCK3, KANK2, AC011043.1, MCHR1, COL16A1, ECM1, ZNF135, OLFML3, ACE, TMEM98, KLHL14, COL6A2, AEBP1, NAP1L3, PKD2, KLF17P2, RP11-566K19.5, MKX,
RP11-517P14.7, KCNMA1, SSC5D, MDK, PDGFRB, STON1, ZNF704, GNG8, MRC2, EFEMP2, BRINP1, F2R, IRS4, SELENOP, APPL2, CCDC178, RP4-798A17.5, KLHDC8B, ABCA6, BNC2, PCDHGB3, ARHGAP31, MICAL1, FAM162B, MMP3
